# very long-chain fatty acid metabolic process (GO:0000038)

Organism: Rattus norvegicus
Source: miEAA, GO Annotations indirect mature

microRNAs (1):
- rno-miR-34a-5p
